Organism: Rattus norvegicus
Source: Rat Genome Database, Mammalian Phenotype annotations

Genes whose perturbation gives this phenotype (1):
- Tg (thyroglobulin): PMID:10760744

Further genes annotated to more specific terms (1):
Tshr

Phenotype: decreased circulating levels of thyroid hormone
reduced concentration of hormones in the blood that are synthesized and secreted by the thyroid
Identifier: MP:0003351
Synonyms: reduced circulating levels of thyroid hormone
Parent terms: is a abnormal thyroid hormone level; is a decreased circulating hormone level
Child terms with annotated genes: decreased circulating thyroxine level (1); decreased circulating triiodothyronine level (1)
